Transcription factor: TP53 (tumor protein p53)
Species: Homo sapiens
Database: ChEA3 tissue library, hematopoietic
Content: genes co-expressed with the factor in samples of this tissue

Co-expressed genes (300):
PTMAP5, YWHAE, CTC-451P13.1, RPS3AP5, RPL7P6, RPS3AP26, RP11-69L16.5, RPS3AP6, HNRNPA1L3, APOBEC3C, THRAP3, RAP2B, LRRC75A, RPL7P9, SHE, AC079250.1, RPL7P23, LSM12, RP1-278E11.3, RP11-16F15.2, RP11-778D9.4, EEF1B2P6, RP11-355O1.7, RPL7P1, CTD-2192J16.15,
ANP32E, EEF1A1P11, RPL23, RP11-51O6.1, SET, NOP58, CAPZA1, AC005251.3, RPL13AP25, EEF1A1P19, AC010468.1, EEF1A1P13, RPSAP12, RPS7P10, NPM1P34, EIF2S3, GGT6, NAA38, RPL21P119, EEF1A1P4, EEF1A1P6, EEF1A1P9, RPL23AP65, RPL7AP66, RPS7P11,
AC006386.1, AC012005.1, RP11-267J23.1, RPS7P1, LETM1, AC007969.5, MRPL51, RP11-50D9.1, RPL15P3, RPS11P7, SRP14, RP11-175B9.3, EEF1A1P22, GGCT, RPL18AP15, NDUFB2, RP11-492M23.2, PRR11, RPL7P44, RP11-253E3.1, NACA3P, RPS3AP47, SNRPF, RPS18P12, GAPDHP1,
PSMB4, RP13-585F24.1, CNOT9, RP11-613M5.2, YBX1P1, BEX3, CHP1, SPC24, H3P6, Z97634.3, SKA2, RPL21P11, MCMDC2, NADK2, RPL3P7, RP11-621K7.1, TOMM22, RPL18AP3, TUBAP2, RPL26P19, RPSAP19, GSTCD, EEF1A1P8, RPLP0P6, RPL7P47,
RPL21P28, AC010677.5, RP11-288E14.2, GOLIM4, SNRPD3, RPS3, SNRPD1, RPL12P8, NEDD8, NPM1P18, RP11-20O24.4, RP11-627K11.1, RP11-564A8.4, RP11-26H16.1, POLR2F, RP11-100N21.1, ATP5MC1, RP11-889L3.1, SCIN, RPL35P5, ARPC4, RPL21P75, PNPO, RPL13AP20, NDUFA3,
PSMB6, WTAP, RPL3P2, RPL23A, MRPL57, RPL21P39, RPL21P120, SLC48A1, RPS3AP49, AAMDC, LYRM4, C1orf174, RPL4P5, SOD1, RPL10AP6, EIF2S1, PCLAF, ZNF843, NECAB1, RP11-592N21.1, PRKN, LSM2, ATP5MC2, RPS2P46, RPL7P32,
PDCD4, MGST2, MT-CYB, NME1, AC092155.1, PKIG, SLC29A4, HEXD, AC009245.3, ATP5IF1, SMC2, MSS51, AC022210.2, OCIAD2, TMX1, SLC39A4, CCDC34, POP5, RP11-118H4.1, ZNF836, FMC1, RPL21P33, POLR2I, PIP4K2A, EXOSC6,
FRG2, CTRC, SMIM11B, PRELP, GPX2, PSMA4, AC073065.3, ECH1, GAN, ZC3H4, SLC35F2, NDUFA13, DMC1, DTX3L, TCF23, MRPL22, RSRC1, RPL23AP2, EEF1A1P12, RP11-349N19.2, RPL7AP6, ZNF681, CENPW, ANKRD40, CCND2,
PPP3CA, HSP90AB3P, RP11-203F10.6, CFAP74, SRPRB, ALDH1A1, NHP2, PDE4C, HMGN5, UROD, CCDC40, RP11-134K1.2, RP11-543B16.1, H3P16, RPL21P131, RPL5P3, NUP155, LDHB, NUDT19, TRMT10C, AK6, ABRACL, BROX, RPL21, GINS4,
NDUFA2, UQCRHL, NPM1, SLC28A2, RPS3AP25, ACVR2B, CCDC27, STMN1, RP11-364L4.1, DCAKD, RP3-393E18.1, SNRPD2, RPL3P9, RPL7P8, TXN2, EEF1A1P14, NDUFB6, APEX1, KSR2, ALDH1B1, MOGAT3, CHST5, FOXRED2, CTD-2270N23.1, SEC22B,
TINCR, FFAR4, RP1-40G4P.1, RPL21P7, LGI1, RP11-215A21.2, C1orf56, RAD51C, RP11-366M4.1, RPL5P9, SPMIP11, AC016712.2, MTCO1P2, BIRC5, SLC35F6, RP11-681N23.1, UBE2V1, SRRM1, NPM1P6, ACAA2, ZBTB3, R3HDM2, RPL7AP30, RP11-553N16.1, TRIM59,
FBXO43, RPL34P27, TMEM33, RP11-572P18.1, CEACAM5, PSMB5, PRXL2C, SLC25A45, RP11-183G22.1, CNEP1R1, ODAPH, RP11-411B6.6, FLT3LG, ANAPC15, DPM3, CBX5, NPFFR1, MRPS21, NDUFB1, PA2G4P4, THAP5, ZNF462, RPL21P8, EYA3, FUT2
